Transcription factor: ZFAT (zinc finger and AT-hook domain containing)
Species: Homo sapiens
Database: ChEA3 tissue library, upper GI
Content: genes co-expressed with the factor in samples of this tissue

Co-expressed genes (300):
CDK3, RASA4DP, RP11-611O2.3, MFAP3L, LMOD1, HAPSTR1, SYNM, KRT8P46, LRRC37A15P, ACTG1P10, RP11-453E17.3, MYL9, RP11-1280N14.3, OGFRL1, AC068279.3, RP11-123K3.4, IGKV2D-28, IDO1, CTB-75G16.1, SLCO4A1, CSPG4P11, HNRNPCP7, UHRF2P1, PPP1R9B, KRT18P7,
CD101, ARHGEF25, PDXDC1, TRIM17, AC093724.2, RP11-381O7.3, RP11-119D9.4, HNRNPA1P7, POLDIP2, AC092835.2, KRT18P60, TAOK1, MALL, GAPDHS, BEND3P3, CSPG4P13, RBBP4P2, ZBTB45P1, NUTM2A, CTC-250P20.2, RP11-50E11.2, ST3GAL1P1, FMO2, LDHAL6B, SPDYE18,
ACKR5, RP11-346J10.2, RP11-23J9.7, PRR13P1, RP11-848G14.2, NUTM2B, FDPSP7, TTN, KIAA0040, IFNWP19, ZBTB32, FAM91A1, RP11-100G15.12, TUBA3D, HMCN2, TBC1D3B, FAM91A3P, OR2C3, AC004381.8, RP11-495P10.10, CDRT15, RSU1P3, CDRT15P1, CPSF1P1, SIGLEC6,
RP11-55J15.2, ASS1P1, RP11-458D21.5, UBE2L2, RP13-210D15.9, PRSS51, IGKV3OR2-268, NLRP3P1, PKD1L3, IGKJ4, IGHE, SERTM2, RP11-274B21.2, ADAM21, NR2E3, HPD, C1QTNF3-AMACR, RPL23AP51, E2F4, HSD3BP5, ENPP7P4, XXBAC-BPG181B23.6, IGKJ1, HCG4P7, ANKRD18EP,
CTD-2547E10.6, CYP19A1, IGKJ2, UBE2L4, RP11-475I24.9, DUXAP8, KRT8P47, MYOT, SPTLC1P1, RP11-236F9.2, RP11-73B2.6, RNY4P13, TRGV2, AC010547.9, RP11-346M5.1, IGKJ5, RNF2P1, BMS1P7, RP11-403P17.5, SFTA3, DDIT4L, BMS1P3, PCBP2P1, RP11-343C2.9, NDUFV2P1,
RPL23AP1, RP5-1065J22.4, RP11-262H14.11, TSSK1B, DEFB109B, NUP210P3, CALML3, OR5E1P, RIOX1, RP11-403F21.4, FAM25BP, RP5-1173I20.1, GPR79P, EIF4BP2, AC018804.6, RP11-690I21.3, KRTAP5-2, TSSK2, RP11-551L14.8, AC010642.2, RP11-274B21.13, RP11-885B4.2, RP11-69H7.2, AC096579.13, ANKRD20A17P,
BMS1P2, C3orf80, CYP27B1, CTD-2575K13.6, CLCA3P, ZNF705EP, PDZK1P1, AC012501.3, IGHJ3, SIGLEC22P, PCED1B, RP11-403I13.4, MED28P7, AGAP13P, CLDN34, IFITM4P, AP002884.2, KCNK4, RP11-84A14.6, XXBAC-BPG32J3.20, SAA2-SAA4, SAA4, AC027682.1, ALDH3B2, SNX18P26,
MRPS6P2, RP11-303G3.6, RP11-369J21.13, BP-2171C21.2, TUBA3E, RP11-392E22.5, HCG22, UOX, MT1X, PGBD4P3, RP11-141C7.5, NBPF7P, OR5BK1P, AQP2, TP53TG3D, AP005242.1, RP11-404P21.9, CYP4F25P, AL450992.6, ACOT6, CPO, MYBPC1, RP11-403I13.9, CH17-478G19.2, RP3-511B24.5,
MYH7, SYT14P1, NRN1L, TRGV3, RAB40AL, PPP1R2P1, CTD-2285G11.1, KRT18P34, RP11-65N13.6, RP11-723O4.3, AC007272.3, TRBV27, BMS1P21, RP11-192N10.2, TRGV5, ORM1, ENPP7P2, RP3-465N24.5, CYP4A26P, RP11-23J9.6, AC131097.4, TRGV1, DPPA2P4, IGHGP, RP11-184J23.2,
WHR1B, ANKRD18CP, TMSB4XP6, RP11-58C22.1, ANTXRLP1, GCSHP3, VWFP1, RP11-1036E20.7, TRGV4, AC007389.1, AC003958.1, KRT41P, OR7E28P, RP11-1221G12.2, NBPF5P, RP11-27I1.4, HHATL, ZP3RP, MT1DP, C3orf85, PDPK2P, LDC1P, C5orf67, CATSPERZ, RP11-15B24.3,
MAL2, GRIFIN, OR8T1P, ACTG1P3, FGL1, TPBGL, AC114737.3, OOSP1, OR1H1P, MYADML2, RBMY2BP, OR6E1P, ANTXRL, FAM238A, YTHDF3, CACNA1S, RP11-402G3.3, UMOD, HMGN2P27, RP11-702H23.2, IMPA1P1, RP11-96A1.4, RP11-645C24.4, OR52V1P, PARP4P3,
RNASE2, CTD-2313N18.7, FAM90A12, RP11-231I13.2, RP11-508N22.9, BPIFB9P, RBMY2CP, RBMY2DP, REG3G, RP11-193F5.4, ULK4P2, IGKJ3, CTC-471F3.5, RP11-119F19.4, NOS2, OR5BA1P, NUS1P2, RP11-157L3.6, MAGEB17, BTNL10P, AC144568.4, AC055876.1, PPP1R2, RP11-402G3.5, OR5BT1P
